# AURKA (aurora kinase A)

Organism: Homo sapiens
Source: PTMsigDB
Category: kinase substrate sites from in vitro kinase-to-phosphosite screens

Substrates and sites (100):
- A0A0X1KG71: S23
- A0A2R8YCW1: S579
- ACACA (acetyl-CoA carboxylase alpha): S1762
- AIFM1 (apoptosis inducing factor mitochondria associated 1): S96
- AIMP1 (aminoacyl tRNA synthetase complex interacting multifunctional protein 1): S164
- AJUBA (ajuba LIM protein): T265
- ALDOA (aldolase, fructose-bisphosphate A): S354
- ALDOC (aldolase, fructose-bisphosphate C): S45
- ANP32B (acidic nuclear phosphoprotein 32 family member B): S134
- ANXA2 (annexin A2): T3
- ANXA5 (annexin A5): T118
- ARFGAP3 (ARF GTPase activating protein 3): S409; S410
- ATXN2L (ataxin 2 like): S272; S273
- AURKA (aurora kinase A): T288; T28
- CALU (calumenin): S125
- CAPN1 (calpain 1): S474
- CAPZA1 (capping actin protein of muscle Z-line subunit alpha 1): S9
- CARS1 (cysteinyl-tRNA synthetase 1): S388
- CDC42EP1 (CDC42 effector protein 1): S343
- CNOT12 (CCR4-NOT transcription complex subunit 12): S1328; S1331; S717; S936; S983; S984
- CNOT2 (CCR4-NOT transcription complex subunit 2): S242
- COPB1 (coat protein complex I subunit beta 1): S638
- COPE (coat protein complex I subunit epsilon): S99
- CTPS2 (CTP synthase 2): S568
- DDX17 (DEAD-box helicase 17): S593
- DDX3X (DEAD-box helicase 3 X-linked): S594
- DIDO1 (death inducer-obliterator 1): S1456
- DUT (deoxyuridine triphosphatase): S243
- EEF1D (eukaryotic translation elongation factor 1 delta): S40
- EIF3A (eukaryotic translation initiation factor 3 subunit A): S895
- EIF3H (eukaryotic translation initiation factor 3 subunit H): S290
- EIF4ENIF1 (eukaryotic translation initiation factor 4E nuclear import factor 1): S190
- EIF5 (eukaryotic translation initiation factor 5): S10
- EIF6 (eukaryotic translation initiation factor 6): S6
- EPRS1 (glutamyl-prolyl-tRNA synthetase 1): S330
- FASN (fatty acid synthase): S1997
- FKBP15 (FKBP prolyl isomerase family member 15): S1152
- GANAB (glucosidase II alpha subunit): S916
- GBE1 (1,4-alpha-glucan branching enzyme 1): S75
- GPS1 (G protein pathway suppressor 1): S470
- GSTO1 (glutathione S-transferase omega 1): S13; S8
- HNRNPA3 (heterogeneous nuclear ribonucleoprotein A3): S334
- HNRNPH1 (heterogeneous nuclear ribonucleoprotein H1): S54
- HNRNPK (heterogeneous nuclear ribonucleoprotein K): T39
- HNRNPL (heterogeneous nuclear ribonucleoprotein L): S486
- HSPA9 (heat shock protein family A (Hsp70) member 9): S148
- IFRD1 (interferon related developmental regulator 1): S14
- IRF2BP2 (interferon regulatory factor 2 binding protein 2): S455; S457
- JPT1 (Jupiter microtubule associated homolog 1): S42
- KANK2 (KN motif and ankyrin repeat domains 2): S356
- KIF23 (kinesin family member 23): S155; S160
- KLC2 (kinesin light chain 2): S351
- KPNA2 (karyopherin subunit alpha 2): S55
- KRT18 (keratin 18): S319
- MAP3K20 (mitogen-activated protein kinase kinase kinase 20): S567
- MCM2 (minichromosome maintenance complex component 2): S229
- MCM6 (minichromosome maintenance complex component 6): S271
- MCMBP (minichromosome maintenance complex binding protein): S193
- MTA2 (metastasis associated 1 family member 2): S433
- MTHFD1 (methylenetetrahydrofolate dehydrogenase, cyclohydrolase and formyltetrahydrofolate synthetase 1): S490
- MTHFD1L (methylenetetrahydrofolate dehydrogenase (NADP+ dependent) 1 like): S401
- MYO1E (myosin IE): T935
- NDRG3 (NDRG family member 3): S246
- NEK9 (NIMA related kinase 9): S332
- NELFE (negative elongation factor complex member E): S131
- NMD3 (NMD3 ribosome export adaptor): S462
- NOTCH2 (notch receptor 2): S359
- NUCB1 (nucleobindin 1): S369
- PARD3 (par-3 family cell polarity regulator): S962
- PDIA3 (protein disulfide isomerase family A member 3): S474
- PHAX (phosphorylated adaptor for RNA export): S149
- PKM (pyruvate kinase M1/2): S346; T95
- PLA2G4A (phospholipase A2 group IVA): S454
- PLCG1 (phospholipase C gamma 1): S1233
- PLIN3 (perilipin 3): T204
- PLOD2 (procollagen-lysine,2-oxoglutarate 5-dioxygenase 2): S600
- PLPBP (pyridoxal phosphate binding protein): S244
- PPIA (peptidylprolyl isomerase A): S51
- PPP2CA (protein phosphatase 2 catalytic subunit alpha): S43
- PRDX6 (peroxiredoxin 6): S186
- PUF60 (poly(U) binding splicing factor 60): S206
- PUM1 (pumilio RNA binding family member 1): S683
- RBM3 (RNA binding motif protein 3): S147
- RPSA (ribosomal protein SA): S75; S2
- SEPHS1 (selenophosphate synthetase 1): S6
- SERPINB1 (serpin family B member 1): S72
- SF3B1 (splicing factor 3b subunit 1): S322
- SLC3A2 (solute carrier family 3 member 2): S134
- SND1 (staphylococcal nuclease and tudor domain containing 1): S150
- SQSTM1 (sequestosome 1): S28
- SRSF3 (serine and arginine rich splicing factor 3): S5
- TKT (transketolase): S190
- TRAPPC8 (trafficking protein particle complex subunit 8): S279
- TRIM28 (tripartite motif containing 28): S138
- TRIP12 (thyroid hormone receptor interactor 12): S784
- UBAP2L (ubiquitin associated protein 2 like): S845
- USP24 (ubiquitin specific peptidase 24): S1360
- WDR47 (WD repeat domain 47): S394
- XPO1 (exportin 1): S1031
- ZMYM4 (zinc finger MYM-type containing 4): T118
